# CTD-3222D19.5

Organism: Homo sapiens
Source: miEAA, NPInter mature

microRNAs (5):
- hsa-miR-10b-3p
- hsa-miR-10a-3p
- hsa-miR-218-1-3p
- hsa-miR-296-3p
- hsa-miR-520f-3p
